# negative regulation of protein tyrosine kinase activity (GO:0061099)

Organism: Danio rerio
Source: FishEnrichr library GO Biological Process GeneRIF Predicted zscore
Set type: genes predicted for the term from their co-expression with genes already linked to it

Genes (99):
adgra2, akap12b, amotl2a, apela, arf5, asb11, bmp7a, brd2a, cat, ccnd1, ccne1, cdc25b, cdh5, cdt1, chd7, ctcf, cxcr4a, cyp26a1, ddx39ab, dio2, dkc1, dtl, dvl2, eif4ebp3l, elavl1a,
eng, ephb4b, esco2, etv4, ezh2, fbl, fermt2, flt1, flt4, foxa2, foxa3, foxi1, gata6, gdf3, gpc4, gspt1l, has2, hcfc1a, hdac1, heg1, her1, her5, her7, hspb1, id1,
irx7, itga5, kdr, leg1.1, leg1.2, mapk14a, mych, nanog, nipblb, notch1b, nucleolin, pip5k1aa, plrg1, plxnb2a.1, pnrc2, pou5f3, prdm5, rac1a, rarab, ror2, ryk, sall4, sfrp1a, shbg, slc16a1b,
slc43a1a, smad5, smarca4a, snai1a, snu13b, snw1, sox11b, sox18, sox19a, sox3, sp5l, ssrp1a, stm, tbx16, tcf3a, tdgf1, tfa, tie1, tor1, uhrf1, vangl2, vgll4l, vox, vrtn
